GeneRIF Biological Term Annotations
Organism: Homo sapiens
Source: Harmonizome
Statements describing functions of genes distilled from biomedical publications

PSMD2, UBLCP1 (ublcp1; ubiquitin-like domain containing CTD phosphatase 1.  (NCBI Entrez Gene Database, 134510))
DLD, DLST, OGDH (respirationimpaired)
CD276, DRD4, TNF, TNFRSF1A (temper)
HPS1, HPS4 (lysosomalrelated)
PDIA4, PDIA6 (pdia4; protein disulfide isomerase family A, member 4.  (NCBI Entrez Gene Database, 9601))
CYB5A, CYP2E1 (cyp2e1b5)
ACP3, APOBEC3G, RNASEL, TLR3 (xenotropic)
ADAM17, NFKB1 (tacetnfalphanfkappab)
EIF4E, MTOR, SQSTM1 (azd8055)
CRK, CRKL, DOCK1, DOCK5 (dock5; dedicator of cytokinesis 5.  (NCBI Entrez Gene Database, 80005))
FN1, TAC1 (pfibronectincytokine)
EGFR, GNRH1, GPR101 (gpr101; G protein-coupled receptor 101. The protein encoded by this gene is an orphan G protein-coupled receptor of unknown function. The encoded protein is a member of a family of proteins that contain seven transmembrane domains and transduce extracellular signals through heterotrimeric G proteins. [provided by RefSeq, Sep 2011] (NCBI Entrez Gene Database, 83550))
KAT8, SUMO1, SYCP3 (synaptonemal)
P2RY12, SLC16A4, SLC28A3 (pcmbs)
AHR, ATF3, ESR1, GATA3, GDF15, TP53 (i3c)
UGT1A, UGT1A1, UGT1A6 (dopaminederivatives)
CCDC85B, MCRS1 (dipa)
CADM1, CRTAM, MAPK8, RASGRF2, SDK1 (crtam; cytotoxic and regulatory T cell molecule. The CRTAM gene is upregulated in CD4 (see MIM 186940)-positive and CD8 (see CD8A; MIM 186910)-positive T cells and encodes a type I transmembrane protein with V and C1-like Ig domains (Yeh et al., 2008 [PubMed 18329370]).[supplied by OMIM, Feb 2009] (NCBI Entrez Gene Database, 56253))
EDEM1, ERLEC1 (degredation)
PHOSPHO1, PHOSPHO2 (phospho1; Catalysis of the reaction: choline phosphate + H2O = choline + phosphate. (Gene Ontology, GO_0052731))
CD14, SERPINE1 (pal1)
CCND1, COL11A1, CTNNB1 (colibetacatenin)
NFKB1, PRKCZ, SQSTM1 (p62p392l)
LGMN, MTOR, SLC1A1 (neuroexcitotoxicity)
IL10, TFR2 (tfbound)
CCL4L1, CCL4L2 (ccl4l2)
ACOT4, ACOT8 (acot8; acyl-CoA thioesterase 8. The protein encoded by this gene is a peroxisomal thioesterase that appears to be involved more in the oxidation of fatty acids rather than in their formation. The encoded protein can bind to the human immunodeficiency virus-1 protein Nef, and mediate Nef-induced down-regulation of CD4 in T-cells. [provided by RefSeq, Oct 2010] (NCBI Entrez Gene Database, 10005))
GLO1, UCHL1 (sn12c)
PECAM1, VEGFA (proctitis; Proctitis is an inflammation of the rectum. (Experimental Factor Ontology, EFO_0005628))
CD3G, TCL1A (tcrgammatcl1a)
